# Displacement of the urethral meatus

Organism: Homo sapiens
Source: Human Phenotype Ontology gene annotations
Further genes annotated only to more specific terms: 395

A displacement of the external urethral orifice from its normal position (in males normally placed at the tip of glans penis, in females normally placed about 2.5 cm behind the glans clitoridis and immediately in front of that of the vagina).

Genes with this phenotype in their diseases (25):
- ARL6IP6 (ARF like GTPase 6 interacting protein 6): Cutis marmorata telangiectatica congenita (ORPHA:1556, occasional)
- PAX6 (paired box 6): WAGR syndrome (ORPHA:893, frequent)
- TINF2 (TERF1 interacting nuclear factor 2): Dyskeratosis congenita (ORPHA:1775, occasional)
- TYMS (thymidylate synthetase): Dyskeratosis congenita (ORPHA:1775, occasional)
- FLNA (filamin A): Congenital short bowel syndrome (ORPHA:2301, occasional)
- TERC (telomerase RNA component): Dyskeratosis congenita (ORPHA:1775, occasional)
- NHP2 (NHP2 ribonucleoprotein): Dyskeratosis congenita (ORPHA:1775, occasional)
- NOP10 (NOP10 ribonucleoprotein): Dyskeratosis congenita (ORPHA:1775, occasional)
- DKC1 (dyskerin pseudouridine synthase 1): Dyskeratosis congenita (ORPHA:1775, occasional)
- WRAP53 (WD repeat containing antisense to TP53): Dyskeratosis congenita (ORPHA:1775, occasional)
- GNA11 (G protein subunit alpha 11): Cutis marmorata telangiectatica congenita (ORPHA:1556, occasional)
- PNPLA6 (patatin like domain 6, lysophospholipase): Laurence-Moon syndrome (ORPHA:2377, occasional)
- AR (androgen receptor): Non-syndromic posterior hypospadias (ORPHA:95706, very frequent)
- CTC1 (CST telomere replication complex component 1): Dyskeratosis congenita (ORPHA:1775, occasional)
- TERT (telomerase reverse transcriptase): Dyskeratosis congenita (ORPHA:1775, occasional)
- ACD (ACD shelterin complex subunit and telomerase recruitment factor): Dyskeratosis congenita (ORPHA:1775, occasional)
- NPM1 (nucleophosmin 1): Dyskeratosis congenita (ORPHA:1775, occasional)
- BDNF (brain derived neurotrophic factor): WAGR syndrome (ORPHA:893, frequent)
- PARN (poly(A)-specific ribonuclease): Dyskeratosis congenita (ORPHA:1775, occasional)
- RTEL1 (regulator of telomere elongation helicase 1): Dyskeratosis congenita (ORPHA:1775, occasional)
- TBX1 (T-box transcription factor 1): 22q11.2 duplication syndrome (ORPHA:1727, occasional)
- MAMLD1 (mastermind like domain containing 1): Non-syndromic posterior hypospadias (ORPHA:95706, very frequent)
- WT1 (WT1 transcription factor): WAGR syndrome (ORPHA:893, frequent)
- USB1 (U6 snRNA biogenesis phosphodiesterase 1): Dyskeratosis congenita (ORPHA:1775, occasional)
- CLMP (CXADR like cell adhesion molecule): Congenital short bowel syndrome (ORPHA:2301, occasional)

Identifier: HP:0100627
Synonyms: Displacement of the external urethral orifice; Displacement of the male external urethral orifice
Parent terms: is a Abnormality of the urethra; is a Abnormal male urethral meatus morphology
Child terms with annotated genes: Epispadias (30); Hypospadias (399)
